Organism: Homo sapiens
Source: ChEA3 tissue library, lymphatic
Content: genes co-expressed with the factor in samples of this tissue

Co-expressed genes (300):
RNF224, EEF1A2, CBS, TEX19, SLC4A4, MYADML2, ADAM2, SELENBP1, GPRIN2, C10orf62, TBX3, FOXA1, RBBP8NL, EPB41L4B, ASAP3, SNX18P12, PCCB, RNF187, VCX, MYT1, PEG3, HTR2C, PPM1H, RP11-1267H10.4, RP11-744O11.2,
AP1M2, OR7E91P, CYP2C58P, ZNF29P, LRRC9, BNIP3, STEAP2, INPP5J, AR, MAGEA2, RANBP3L, RP11-810K23.9, RP11-810K23.10, EPHA6, TMEFF2, TBX10, CAMK2N1, MME, KLHL1, ATP1B1, TMEM190, EFL1P2, CSPG5, OR13K1P, UGT2B17,
FAAH, ZBBX, CYP2C19, CARS1P2, HOXB13, SLC30A4, NADK2, CLDN7, ZNF519P3, EEF1B2P8, CDS1, VDAC2P1, TTC6, GULP1, SACK1H, GAGE12F, GAGE12G, AC142525.1, GRK1, RP11-1081M5.3, CTC-830E23.1, PPFIA2, NCAM2, RP11-498E11.2, MAGEA3,
BCAP31P1, MYL5, CMTM4, RP11-1J11.1, ERBB3, AC133551.1, TP53TG3F, RP11-500K19.2, ADAMTS13, NF1P2, FOLH1, RP11-173M1.5, OR11J2P, NF1P1, VCY, VCY1B, USP2, GAGE13, ADGRG6, RP11-137L10.5, RPS26P5, ARHGEF26, TMEM52, OCLN, PYCR1,
PRKD1, MAGEA6, DDC, IDH1, OR8D1, CSAG1, AKAP8P1, USP43, JPT2, CDRT15P10, STEAP1, RHOV, RP11-20I6.1, RP11-419C19.3, PKP3, PRAC1, FBXL17, OVOL2, LEFTY1, SOWAHB, MAGEA12, GAGE1, USP54, COL5A1, RP11-533K9.3,
RP11-241F15.1, CYSRT1, RP11-429A20.2, ATPAF1, NF1P9, RP11-512G4.1, OR11J5P, TLCD1, IGHV1OR15-6, STXBP5L, PTGFR, GPR158, FECH, TMEM125, WWC1, OR7E96P, LRRC31, RP11-476J6.1, BNIP3P39, RAB6C, RP11-497H16.8, CNTNAP4, EFNB3, LUZP2, TMC4,
HOXC13, EDN2, IL1RAPL1, SLITRK3, SNX18P23, TMEM144, HRH3, C1orf53, NBEAP1, NKX6-1, SSX2IP, AARS1, SH3RF1, CSAG4, RLN1, CH17-38B12.4, LDHAL6EP, ARX, RP11-478B11.2, RP11-419C19.1, RP11-566K19.11, CBX8, PRR15L, TMEM141, CCDC110,
GTF2IP3, USP24P1, GTF2H2, PPP3CA, RSPH1, STRADB, SACK1A, CNTN5, DSC2, OR52E7P, OPRK1, CRB3, RP11-678L1.1, RP5-1046G13.2, DEUP1, ISCA1P4, RP11-393K19.1, PCDHGB1, CSMD1, PATE3, AC009237.2, SDHDP1, AIDA, BSNDP2, RP11-299A16.1,
TPRN, DSEL, TTLL12, PODXL2, GAGE12J, ZNF519P2, OR8F1P, PRDX2, TNFRSF19, SP9, SPATA20, UBL4A, DEF8, RP11-12N13.2, PHF2P2, RP11-895M11.2, ENTPD8, KIF12, MB, DNASE2B, MAP7, RP11-32B5.2, NAALADL2, RP11-566K19.8, RP11-341B24.3,
HMGN1P12, TMEM9, NETO1, RPL31P20, RP11-928F19.3, OFD1P5Y, RP11-64C12.7, RNF186, OR8D2, BPNT1, MTARC1, SRMS, PRDX6, RP11-468N14.1, LRRC8E, TAFA4, HMBS, RP1-206D15.5, OR51A9P, MIA3, SI, SMKR1, SYCE3, PAGE1, ABHD12,
OR8B2, GRHL2, PTPN5, SLC12A8, ABCB6, OR8B4, MAPK10, RP11-439M15.1, THAP12P4, PTPA, RP11-40A7.2, RP11-521A24.1, ISX, CFAP276, NECAB3, MANEA, FOXS1, IL38, ARTN, NIPSNAP1, BRINP3, NIPSNAP3A, RP11-846F4.10, CPNE3, PDE10A,
GARIN6, MTCO3P38, LAGE3, GGCT, PLA2G4F, STX19, ANXA9, RP11-241F15.3, ITPRID2, ENTREP2, SLC10A3, PROM2, DNAJC12, SNX18P2, ARL1, SPINK1, CARTPT, TMEM132B, RDH11, MS4A12, C9orf152, OR13H1, DCAF12, HNRNPA1P73, RBMY2YP

Transcription factor: MNX1 (motor neuron and pancreas homeobox 1)
